microRNA set: GO0002726 positive regulation of t cell cytokine production
Species: Homo sapiens
Database: miEAA, miRWalk GO mature

microRNAs (8):
- hsa-miR-21-5p
- hsa-miR-10a-5p
- hsa-miR-146a-5p
- hsa-miR-146b-5p
- hsa-miR-103a-3p
- hsa-miR-34a-5p
- hsa-miR-16-5p
- hsa-miR-1226-5p
